# constitutive heterochromatin formation

Organism: Candida albicans SC5314
Source: Gene Ontology annotations
Aspect: biological process
Evidence codes: IEA electronic annotation

The compaction of chromatin into heterochromatin, a conformation that is refractory to transcription and in that involves the methylation of histone H3K9. Constitutive heterochromatin cannot be converted back to euchromatin, the transcriptionally-active conformation.

Genes annotated directly (2):
- CDC68 (chromatin-remodeling protein): acts upstream of or within, IEA
- POB3 (FACT complex subunit): acts upstream of or within, IEA

Further genes annotated to more specific terms (10):
- CAALFM_C502780WA (uncharacterized protein)
- HST1 (histone deacetylase)
- HST3 (NAD-dependent histone deacetylase)
- RTT109 (H3 histone acetyltransferase)
- CAALFM_C602430WA (uncharacterized protein)
- HST2 (histone deacetylase)
- DOT1 (histone methyltransferase)
- SIR2 (Sir2p)
- HDA1 (histone deacetylase)
- SIN3 (transcriptional regulator)

Identifier: GO:0140719
Synonyms: constitutive heterochromatin assembly
Parent terms: is a heterochromatin formation
Child terms with annotated genes: silent mating-type cassette heterochromatin formation (2); pericentric heterochromatin formation (4); subtelomeric heterochromatin formation (4)
